# MP:0002944 increased lactate dehydrogenase level

Organism: Mus musculus
Source: Enrichr library MGI Mammalian Phenotype 2017
Set type: genes associated with a phenotype

Genes (12):
Slc1a3, Slc1a1, Hyal2, Nfe2l2, Pilra, Uaca, Epc1, Lyz1, Bcr, Elk4, Pfkm, Bbs4
